# Adnp (activity-dependent neuroprotective protein)

Organism: Mus musculus
Source: DoRothEA, low-confidence levels D and E
Confidence scale: A (highest, curated) to E (lowest, predicted from motifs or co-expression)

Confidence D, positive mode of regulation (343):
Abcc1, Abcc6, Abhd5, Abt1, Acbd6, Acp7, Adamts10, Adamts14, Adcy7, Adgrg1, Adgrv1, Ahcy, Aif1l, Akna, Akt2, Aldh1a1, Aldh1a2, Aldh1a7, Alx4, Angpt1, Angptl2, Ankrd24, Ano6, Antxr2, Ap1m1,
Arhgef1, Arhgef10l, Arhgef37, Arid3a, Arid5b, Arl5a, Asap1, Ascc2, Atf7ip, Atg14, Atp2b1, Atp8b3, Axl, Bhlhe40, Cacna1a, Cacna1i, Ccdc187, Ccny, Cdcp1, Cdh1, Cdh23, Cdhr3, Cdk5rap2, Cebpb, Cers6,
Cfap157, Chst11, Chst3, Ciita, Ckm, Clip1, Clip2, Cmip, Cmklr1, Cngb1, Cnksr3, Cnn1, Col26a1, Col27a1, Colgalt2, Coro2a, Cpeb4, Cpne2, Cpped1, Cradd, Crb2, Crispld2, Crppa, Crybg2, Csf3r,
Ctbs, Ctrc, Cux1, Cux2, Cyrib, D5Ertd579e, Dapk2, Dennd1a, Depdc5, Disp3, Dlgap4, Dnajb12, Dnajc6, Dnm1, Dnm2, Dock6, Dpp3, Dyrk1a, E2f2, Ebi3, Ece1, Eef2k, Ehf, Eif4e, Eif4g3,
Elfn1, Ell2, Eng, Epb41, Epb41l1, Epha2, Ephb4, Ercc1, Ercc2, Ern2, Faf1, Fam222a, Fbxw11, Fcho1, Fhad1, Fibcd1, Flnb, Fnip2, Fxn, Gabbr2, Gadd45b, Gdf15, Gdpd5, Gfi1b, Gmpr,
Gna15, Gpr160, Grifin, Grip2, Grm4, Gse1, Gsn, Gtf2ird1, Hbs1l, Hip1, Hjv, Hnf1a, Hsd17b12, Id1, Iffo2, Igf2bp2, Il12rb1, Il21r, Inpp5b, Inpp5d, Insr, Iqsec1, Irf2bp1, Itpr1, Jak3,
Kazn, Kcnk1, Kcnk3, Kcnn3, Kif13a, Ksr1, Lamc3, Laptm5, Lasp1, Ldlrap1, Lgr4, Lhpp, Lingo1, Lipc, Litaf, Lmo2, Luc7l2, Magi1, Map3k7, Mapre2, Mark4, Mast3, Matk, Mb, Mbnl1,
Mdm4, Med18, Mical2, Mier1, Mir145a, Mlxipl, Mn1, Mrc2, Mrps22, Mtcl2, Mtss1, Myb, Myl10, Ncam2, Ncln, Ncor2, Ndst1, Nek6, Nfat5, Nfatc2, Nfia, Nfic, Niban2, Niban3, Nostrin,
Nprl3, Nup210, Oas3, Pacsin1, Padi4, Pcbp1, Pcyt1a, Pde4a, Pdgfb, Pecam1, Phf20, Pkhd1l1, Pkn1, Plcg2, Pld1, Plin3, Plpp7, Plxna2, Plxnd1, Pom121l2, Ppp1r16b, Prcp, Prex1, Prf1, Prkar2b,
Prkcb, Prpf31, Prr5, Prss16, Prx, Ptp4a2, Ptp4a3, Ptprj, Ptprs, Qtman, R3hdm2, R3hdm4, Ralgps1, Ranbp9, Rap1gap, Rapgef5, Rasal1, Rbm19, Relb, Rfx1, Rho, Rhobtb1, Rhoh, Rictor, Rnf216,
Rp1, Rpgr, Rph3a, Rragc, Rtn4, Runx1, Samsn1, Scarb1, Scn1b, Sdc3, Sds, Sdsl, Sec14l1, Selplg, Sema6b, Septin9, Serinc5, Serpinh1, Sgsm1, Sh2b1, Sipa1l3, Slc13a3, Slc1a7, Slc22a23, Slc25a25,
Slc29a3, Slc44a2, Slc4a1, Slc6a6, Slc7a11, Slc8b1, Slco2b1, Smarcc1, Smurf1, Smyd3, Snupn, Snx9, Sox5, Spc24, Spint2, Spocd1, Sppl3, Src, Stk10, Stx18, Sult2b1, Sycn, Syn3, Synj2, Syt3,
Taf1b, Taok3, Tbxas1, Tcf3, Tent5b, Tescl, Tgm2, Tjp3, Tle2, Tlk1, Tmc8, Tmem119, Tmem132b, Tmem212, Tmem40, Tnfrsf1b, Tpd52l1, Trank1, Trib1, Trim41, Trpv4, Tshz2, Tspan18, Ttc39a, Tut4,
Txnrd1, Ube2f, Ubr3, Unc13a, Utrn, Vcl, Vwce, Wnt4, Wscd2, Xpr1, Xxylt1, Zdhhc14, Zfp217, Zfp36l2, Zfp618, Zmiz1, Zmym4, Zmynd8
